Organism: Homo sapiens
Source: miEAA, miRBase Seed family mature

microRNAs (1):
- hsa-miR-4519

microRNA set: AGCAGUG
